sphingosine
Homo sapiens, DSigDB

Evidence: PubChem bioassay activity

Targets (10):
- APAF1 (apoptotic peptidase activating factor 1)
- CCR6 (C-C motif chemokine receptor 6)
- COPS5 (COP9 signalosome subunit 5)
- GNA15 (G protein subunit alpha 15)
- KCNQ1 (potassium voltage-gated channel subfamily Q member 1)
- RAD52 (RAD52 DNA repair protein)
- TAAR1 (trace amine associated receptor 1)
- TDP1 (tyrosyl-DNA phosphodiesterase 1): Potency 9.2 uM; Potency 11.5821 uM
- TNFRSF10B (TNF receptor superfamily member 10b)
- UBE2N (ubiquitin conjugating enzyme E2 N): IC50 6.2 uM; IC50 6.425 uM
